# long QT syndrome 1

Organism: Rattus norvegicus
Source: Alliance of Genome Resources disease annotations
Evidence codes: IEA electronic annotation

A long QT syndrome that has material basis in dominant inheritance of mutation in the KCNQ1 gene on chromosome 11p15.5-p15.4.

Associated genes (1):
- Kcnq1 (potassium voltage-gated channel subfamily Q member 1): implicated via orthology, IEA based on KCNQ1 (Hsa), Kcnq1 (Mmu)

Identifier: DOID:0110644
Synonyms: long QT syndrome, LQT1 subtype; long QT syndrome type 1; LQT1; LQT1 subtype; ventricular fibrillation with prolonged QT interval
Parent terms: is a autosomal dominant disease; is a digenic disease; is a long QT syndrome
